# Interleukin Inhibitor

Organism: Homo sapiens
Source: Enrichr library MAGMA Drugs and Diseases
Set type: genes mapped to variants associated with a trait
Resource: https://github.com/nybell/drugsets/tree/main/DATA/GENESETS

Genes (9):
CASP1, CASP3, EHMT2, EYA2, HSP90AA1, HSP90AB1, IL1B, IL1RN, NFE2L2
